premature ejaculation
Caenorhabditis elegans, Alliance of Genome Resources disease annotations

The emission of SEMEN and seminal fluid during the act of preparation for sexual intercourse, i.e. before there is penetration, or shortly after penetration.

Identifier: DOID:13709
Synonyms: Ejaculatio Praecox; Premature Ejaculations
Parent terms: is a psychosexual disorder; is a sexual dysfunction
Evidence codes: IEA electronic annotation

Associated genes (1):
- tph-1 (Biopterin-dependent aromatic amino acid hydroxylase family profile domain-containing protein): marker via orthology, IEA based on Tph2 (Rno)
